microRNA set: nuclear pore organization
Species: Homo sapiens
Database: miEAA, miRPathDB GO Biological process mature

microRNAs (1):
hsa-miR-125b-5p
